# normal growth on miconazole

Organism: Schizosaccharomyces pombe
Source: PomBase single-locus phenotype annotations

A phenotype in which vegetative cell population growth is normal (i.e. indistinguishable from wild type) in a medium containing miconazole.

Genes whose perturbation gives this phenotype (24):
- abc1 (ABC transmembrane transporter Abc1/Ybt1): abc1delta (deletion, cell growth assay) PMID:21340088
- abc2 (ATP-binding cassette glutathione S-conjugate transporter Abc2): abc2delta (deletion, cell growth assay) PMID:21340088
- abc3 (multi drug resistance-associated protein abc3): abc3delta (deletion, cell growth assay) PMID:21340088
- abc4 (vacuolar phytochelatin and glutathione S-conjugate ABC family transmembrane transporter Abc4): abc4delta (deletion, cell growth assay) PMID:21340088
- atm1 (ABC family Fe transporter Atm1): atm1delta (deletion, cell growth assay) PMID:21340088
- bfr1 (plasma membrane brefeldin A efflux transporter Bfr1): bfr1+ (wild_type, Overexpression, cell growth assay) PMID:7646493
- gaf1 (DNA-binding transcription factor, nutrient sensing, zf-GATA-type Gaf1): gaf1delta (deletion, cell growth assay) PMID:33223513
- hmt1 (vacuolar phytochelatin and glutathione S-conjugate ABC family transmembrane transporter Hmt1): hmt1delta (deletion, cell growth assay) PMID:21340088
- hri1 (eIF2 alpha kinase Hri1): hri1delta (deletion, cell growth assay) PMID:33223513
- mam1 (M-factor transmembrane transporter Mam1): mam1delta (deletion, cell growth assay) PMID:21340088
- mdl1 (peptide-transporting ATPase): mdl1delta (deletion, cell growth assay) PMID:21340088
- mfs1 (MFS family transmembrane transporter Mfs1): mfs1delta (deletion, cell growth assay) PMID:33223513
- pdr1 (ABC transmembrane transporter Pdr1): pdr1delta (deletion, cell growth assay) PMID:21340088
- pma1 (P3-type proton ATPase Pma1): pma1-1 (amino_acid_mutation, Not assayed or wild type, cell growth assay) PMID:2832071
- pmd1 (leptomycin transmembrane transporter Pmd1): pmd1delta (deletion, cell growth assay) PMID:21340088
- rpl1202 (60S ribosomal protein uL11): rpl1202delta (deletion, cell growth assay) PMID:33223513
- rpl1602 (60S ribosomal protein uL13): rpl1602delta (deletion, cell growth assay) PMID:33223513
- rps1002 (40S ribosomal protein eS10): rps1002delta (deletion, cell growth assay) PMID:33223513
- rps1601 (40S ribosomal protein uS9): rps1601delta (deletion, cell growth assay) PMID:33223513
- rps1802 (40S ribosomal protein uS13): rps1802delta (deletion, cell growth assay) PMID:33223513
- rps1901 (40S ribosomal protein eS19): rps1901delta (deletion, cell growth assay) PMID:33223513
- rps2402 (40S ribosomal protein eS24): rps2402delta (deletion, cell growth assay) PMID:33223513
- rps2801 (40S ribosomal protein eS28): rps2801delta (deletion, cell growth assay) PMID:33223513
- tif452 (translation initiation factor eIF4E, 4F complex E subunit): tif452delta (deletion, cell growth assay) PMID:33223513

Identifier: FYPO:0000979
Synonyms: normal cell population growth on miconazole; normal vegetative cell population growth on miconazole
Parent terms: is a normal vegetative cell population growth
